microRNA set: chromosomal region (GO:0098687)
Species: Mus musculus
Database: miEAA, GO Annotations indirect mature

microRNAs (1):
mmu-miR-140-5p
